Gene set: BMX
Species: Homo sapiens
Database: Harmonizome dataset KEA Substrates of Kinases
Description: BMX non-receptor tyrosine kinase. This gene encodes a non-receptor tyrosine kinase belonging to the Tec kinase family. The protein contains a PH-like domain, which mediates membrane targeting by binding to phosphatidylinositol 3,4,5-triphosphate (PIP3), and a SH2 domain that binds to tyrosine-phosphorylated proteins and functions in signal transduction. The protein is implicated in several signal transduction pathways including the Stat pathway, and regulates differentiation and tumorigenicity of several types of cancer cells. Multiple alternatively spliced variants, encoding the same protein, have been identified.[provided by RefSeq, Sep 2009] (NCBI Entrez Gene Database, 660)
Link: http://www.ncbi.nlm.nih.gov/gene/660
Set type: kinase
Association: substrate-kinase associations from low-throughput or high-throughput phosphoproteomics data
Measurement: association by data aggregation

Genes (7):
- BMX (BMX non-receptor tyrosine kinase)
- PTK2 (protein tyrosine kinase 2)
- FGFR1 (fibroblast growth factor receptor 1)
- PIM1 (Pim-1 proto-oncogene, serine/threonine kinase)
- TNK2 (tyrosine kinase non receptor 2)
- MET (MET proto-oncogene, receptor tyrosine kinase)
- RUFY1 (RUN and FYVE domain containing 1)
